Organism: Candida albicans SC5314
Source: Gene Ontology annotations
Aspect: molecular function
Evidence codes: IBA biological aspect of ancestor; ISS sequence or structural similarity

Genes annotated directly (1):
- ERG20: enables, ISS PMID:14653518; IBA

GO term: dimethylallyltranstransferase activity
Catalysis of the reaction: dimethylallyl diphosphate + isopentenyl diphosphate = (2E)-geranyl diphosphate + diphosphate.
Identifier: GO:0004161
Synonyms: dimethylallyltransferase activity; geranyl diphosphate synthase activity
Parent terms: is a prenyl diphosphate synthase activity
